Gene set: cachexia
Species: Homo sapiens
Database: Harmonizome dataset GeneRIF Biological Term Annotations
Description: Severe weight loss, wasting of muscle, loss of appetite, and general debility related to a chronic disease. (Human Phenotype Ontology, HP_0004326)
Set type: biological term
Association: gene-biological term associations from literature-supported statements describing functions of genes
Measurement: association by literature curation

Genes (43):
- ADIPOQ (adiponectin, C1Q and collagen domain containing)
- ADRB1 (adrenoceptor beta 1)
- AZGP1 (alpha-2-glycoprotein 1, zinc-binding)
- CAVIN3 (caveolae associated protein 3)
- CIDEA (cell death inducing DFFA like effector a)
- CNTF (ciliary neurotrophic factor)
- CRP (C-reactive protein)
- CTSB (cathepsin B)
- CTSL (cathepsin L)
- CXCL8 (C-X-C motif chemokine ligand 8)
- CYP2D6 (cytochrome P450 family 2 subfamily D member 6 (gene/pseudogene))
- CYP3A4 (cytochrome P450 family 3 subfamily A member 4)
- EGR1 (early growth response 1)
- EIF2S1 (eukaryotic translation initiation factor 2 subunit alpha)
- GDF15 (growth differentiation factor 15)
- GHRL (ghrelin and obestatin prepropeptide)
- GHSR (growth hormone secretagogue receptor)
- IGF1 (insulin like growth factor 1)
- IL10 (interleukin 10)
- IL15 (interleukin 15)
- IL1A (interleukin 1 alpha)
- IL1B (interleukin 1 beta)
- IL6 (interleukin 6)
- INHBA (inhibin subunit beta A)
- INHBC (inhibin subunit beta C)
- JUND (JunD proto-oncogene, AP-1 transcription factor subunit)
- LEP (leptin)
- LIF (LIF interleukin 6 family cytokine)
- LIPE (lipase E, hormone sensitive type)
- MC4R (melanocortin 4 receptor)
- MDK (midkine)
- MSTN (myostatin)
- MYOG (myogenin)
- NFKB1 (nuclear factor kappa B subunit 1)
- NMU (neuromedin U)
- NPPA (natriuretic peptide A)
- NPPB (natriuretic peptide B)
- PNPLA2 (patatin like domain 2, triacylglycerol lipase)
- PTHLH (parathyroid hormone like hormone)
- SELP (selectin P)
- TNF (tumor necrosis factor)
- TRAF6 (TNF receptor associated factor 6)
- VEGFA (vascular endothelial growth factor A)
